Relations of Homo sapiens PTPRQ in curated interaction databases, through Pathway Commons

PTPRQ interacts with AHI1 (IntAct) [PMID 27173435]; ATP2B2 (IntAct) [PMID 27173435]; EEA1 (IntAct) [PMID 27173435]; EZR (IntAct) [PMID 27173435]; NHERF1 (IntAct) [PMID 27173435]; NHERF2 (IntAct) [PMID 27173435]; PIBF1 (IntAct) [PMID 27173435]; SNX27 (IntAct) [PMID 27173435].